GO term: kinesin complex
Species: Macaca mulatta
Database: Gene Ontology annotations
Description: Any complex that includes a dimer of molecules from the kinesin superfamily, a group of related proteins that contain an extended region of predicted alpha-helical coiled coil in the main chain that likely produces dimerization. The native complexes of several kinesin family members have also been shown to contain additional peptides, often designated light chains as all of the noncatalytic subunits that are currently known are smaller than the chain that contains the motor unit. Kinesin complexes generally possess a force-generating enzymatic activity, or motor, which converts the free energy of the gamma phosphate bond of ATP into mechanical work.
Identifier: GO:0005871
Parent terms: is a microtubule associated complex
Child terms with annotated genes: plus-end kinesin complex (1); kinesin II complex (3)
Aspect: cellular component
Evidence codes: IBA biological aspect of ancestor; IEA electronic annotation

Genes annotated directly: part of, IEA (7):
KIFAP3, KIFC3, KLC1, KLC2, KLC3, KLC4, NPHP3

Genes annotated directly: part of, IBA (36):
- KIF12 (kinesin family member 12)
- KIF13A (kinesin family member 13A)
- KIF13B (kinesin family member 13B)
- KIF14 (kinesin family member 14)
- KIF15 (kinesin family member 15)
- KIF16B (kinesin family member 16B)
- KIF18A (kinesin family member 18A)
- KIF18B (kinesin family member 18B)
- KIF19 (kinesin family member 19)
- KIF1A (kinesin family member 1A)
- KIF1B (kinesin family member 1B)
- KIF1C (kinesin family member 1C)
- KIF20A (kinesin family member 20A)
- KIF20B (kinesin family member 20B)
- KIF21A (kinesin family member 21A)
- KIF21B (kinesin family member 21B)
- KIF22 (kinesin family member 22)
- KIF23 (kinesin family member 23)
- KIF25 (kinesin family member 25)
- KIF27 (kinesin family member 27)
- KIF2A (kinesin family member 2A)
- KIF2B (kinesin family member 2B)
- KIF2C (kinesin family member 2C)
- KIF3A (kinesin family member 3A)
- KIF3B (kinesin family member 3B)
- KIF3C (kinesin family member 3C)
- KIF5A (kinesin family member 5A)
- KIF5B (kinesin family member 5B)
- KIF5C (kinesin family member 5C)
- KIF6 (kinesin family member 6)
- KIF7 (kinesin family member 7)
- KIF9 (kinesin family member 9)
- KIFC1 (kinesin family member C1)
- KIFC2 (kinesin family member C2)
- NDE1 (nudE neurodevelopment protein 1)
- NDEL1 (nudE neurodevelopment protein 1 like 1)

Further genes annotated to more specific terms (1):
- BORCS5 (BLOC-1 related complex subunit 5)
